Organism: Caenorhabditis elegans
Source: Alliance of Genome Resources disease annotations
Evidence codes: IEA electronic annotation

Associated genes (1):
- ints-11 (Integrator complex subunit 11): implicated via orthology, IEA based on INTS11 (Hsa), IntS11 (Dme)

Disease: neurodevelopmental disorder with motor and language delay, ocular defects, and brain abnormalities
An autosomal recessive intellectual developmental disorder that is characterized by the onset of features in infancy or early childhood and that has material basis in homozygous or compound heterozygous mutation in the INTS11 gene on chromosome 1p36.
Identifier: DOID:0081387
Synonyms: NEDMLOB
Parent terms: is a autosomal recessive intellectual developmental disorder
